UAA suppression
Schizosaccharomyces pombe, PomBase single-locus phenotype annotations

A translation phenotype in which a tRNA pairs with mRNA at the stop codon UAA, and incorporates an amino acid residue into the nascent polypeptide.

Identifier: FYPO:0003956
Synonyms: ochre suppression; ochre suppressor; UAA suppressor
Parent terms: is a abnormal translation

Genes whose perturbation gives this phenotype (1):
- sup3 (tRNA-Ser): sup3-G35T (nucleotide_mutation, Not assayed or wild type, cell growth assay) PMID:6370683
